Organism: Homo sapiens
Source: miEAA, GO Annotations indirect mature

microRNAs (825):
hsa-miR-664a-3p, hsa-miR-6130, hsa-miR-3176, hsa-miR-335-5p, hsa-miR-140-5p, hsa-miR-4800-5p, hsa-miR-3120-3p, hsa-miR-224-3p, hsa-miR-4477a, hsa-miR-6881-5p, hsa-miR-376a-3p, hsa-let-7f-2-3p, hsa-miR-3915, hsa-miR-29c-3p, hsa-miR-3153, hsa-miR-19b-2-5p, hsa-miR-96-5p, hsa-miR-450a-2-3p, hsa-miR-6867-5p, hsa-miR-885-3p, hsa-miR-148a-3p, hsa-miR-519a-5p, hsa-miR-1915-3p, hsa-miR-3155a, hsa-miR-548n,
hsa-miR-1910-5p, hsa-miR-570-3p, hsa-miR-34a-3p, hsa-miR-664b-3p, hsa-miR-4706, hsa-let-7g-3p, hsa-miR-451a, hsa-miR-1225-5p, hsa-miR-494-3p, hsa-miR-26a-1-3p, hsa-miR-1185-2-3p, hsa-miR-3614-3p, hsa-miR-4729, hsa-miR-605-3p, hsa-miR-3622a-3p, hsa-miR-520d-5p, hsa-miR-499a-5p, hsa-miR-4789-3p, hsa-miR-4310, hsa-miR-3200-3p, hsa-miR-1251-5p, hsa-miR-320d, hsa-miR-106b-5p, hsa-miR-217-5p, hsa-miR-7977,
hsa-miR-6893-5p, hsa-miR-6804-5p, hsa-miR-383-5p, hsa-miR-1912-3p, hsa-miR-6784-3p, hsa-miR-3921, hsa-miR-1226-3p, hsa-miR-20a-5p, hsa-miR-1827, hsa-miR-519c-3p, hsa-miR-625-5p, hsa-miR-223-3p, hsa-miR-23a-3p, hsa-miR-522-5p, hsa-miR-6802-3p, hsa-miR-371b-5p, hsa-miR-135a-5p, hsa-miR-339-3p, hsa-miR-4787-5p, hsa-miR-637, hsa-miR-6124, hsa-miR-520b-3p, hsa-miR-7856-5p, hsa-miR-6872-3p, hsa-miR-3130-5p,
hsa-miR-522-3p, hsa-miR-130b-3p, hsa-miR-298, hsa-miR-185-3p, hsa-miR-3663-5p, hsa-miR-6778-3p, hsa-miR-7151-5p, hsa-miR-513c-3p, hsa-miR-8079, hsa-miR-520g-5p, hsa-miR-4433b-5p, hsa-miR-6728-3p, hsa-miR-3190-3p, hsa-miR-1285-3p, hsa-miR-134-5p, hsa-miR-1246, hsa-miR-4485-5p, hsa-miR-340-5p, hsa-miR-6742-3p, hsa-miR-548am-3p, hsa-miR-375-3p, hsa-miR-6870-5p, hsa-miR-548c-3p, hsa-let-7g-5p, hsa-miR-6787-5p,
hsa-miR-6084, hsa-miR-374a-3p, hsa-miR-18a-5p, hsa-miR-577, hsa-miR-4438, hsa-miR-4762-5p, hsa-miR-503-5p, hsa-miR-27a-3p, hsa-miR-4680-5p, hsa-miR-885-5p, hsa-miR-4695-3p, hsa-miR-1264, hsa-miR-5689, hsa-miR-551b-5p, hsa-miR-3136-5p, hsa-miR-218-5p, hsa-miR-190a-3p, hsa-miR-6831-5p, hsa-miR-130a-3p, hsa-miR-32-5p, hsa-miR-125b-2-3p, hsa-miR-527, hsa-miR-3162-3p, hsa-miR-5011-5p, hsa-miR-185-5p,
hsa-miR-221-5p, hsa-miR-132-5p, hsa-miR-28-5p, hsa-miR-302e, hsa-let-7i-5p, hsa-miR-4468, hsa-miR-3118, hsa-miR-6891-5p, hsa-miR-126-3p, hsa-miR-196b-5p, hsa-miR-597-5p, hsa-miR-580-5p, hsa-miR-6835-3p, hsa-miR-125b-5p, hsa-miR-100-5p, hsa-miR-151a-5p, hsa-miR-4524b-3p, hsa-miR-205-5p, hsa-miR-363-5p, hsa-miR-615-3p, hsa-miR-3129-5p, hsa-miR-2054, hsa-miR-320c, hsa-miR-4510, hsa-miR-3678-5p,
hsa-miR-877-5p, hsa-miR-448, hsa-let-7a-5p, hsa-miR-200c-3p, hsa-miR-376c-3p, hsa-miR-378e, hsa-miR-505-3p, hsa-miR-519a-3p, hsa-miR-6833-5p, hsa-miR-384, hsa-miR-4752, hsa-miR-106a-5p, hsa-miR-1224-3p, hsa-miR-4324, hsa-miR-454-3p, hsa-miR-365a-5p, hsa-miR-4638-3p, hsa-miR-1468-3p, hsa-miR-1297, hsa-miR-130b-5p, hsa-miR-105-5p, hsa-miR-548x-3p, hsa-miR-4733-5p, hsa-miR-98-5p, hsa-miR-3924,
hsa-miR-30e-5p, hsa-miR-1185-1-3p, hsa-miR-3919, hsa-miR-192-3p, hsa-miR-6736-3p, hsa-miR-342-3p, hsa-miR-16-5p, hsa-miR-155-5p, hsa-miR-4707-5p, hsa-miR-548ah-3p, hsa-miR-3164, hsa-miR-8064, hsa-miR-3680-3p, hsa-miR-628-5p, hsa-miR-556-5p, hsa-miR-513a-3p, hsa-miR-301b-5p, hsa-miR-6165, hsa-miR-4769-3p, hsa-miR-4284, hsa-miR-103a-3p, hsa-miR-335-3p, hsa-miR-9500, hsa-miR-301a-3p, hsa-miR-5683,
hsa-miR-6824-3p, hsa-miR-941, hsa-miR-200a-3p, hsa-miR-146a-3p, hsa-miR-4433b-3p, hsa-miR-3155b, hsa-miR-4678, hsa-miR-6758-3p, hsa-miR-4311, hsa-miR-6733-5p, hsa-miR-421, hsa-let-7f-5p, hsa-miR-603, hsa-miR-497-5p, hsa-miR-3670, hsa-miR-206, hsa-miR-412-3p, hsa-miR-3609, hsa-miR-124-3p, hsa-miR-6127, hsa-miR-4728-3p, hsa-miR-411-5p, hsa-miR-641, hsa-miR-1255b-5p, hsa-miR-7111-5p,
hsa-miR-372-3p, hsa-miR-6834-5p, hsa-miR-548ae-3p, hsa-miR-1296-5p, hsa-miR-4535, hsa-miR-548ap-3p, hsa-miR-19a-3p, hsa-miR-579-3p, hsa-miR-5001-3p, hsa-miR-492, hsa-miR-2682-3p, hsa-miR-548g-5p, hsa-miR-149-5p, hsa-miR-184, hsa-miR-5696, hsa-miR-210-3p, hsa-miR-6821-3p, hsa-miR-892c-3p, hsa-miR-573, hsa-miR-17-5p, hsa-miR-6129, hsa-miR-488-5p, hsa-miR-502-5p, hsa-miR-10b-3p, hsa-miR-5587-3p,
hsa-miR-520h, hsa-miR-4429, hsa-miR-302a-3p, hsa-miR-6840-3p, hsa-miR-2909, hsa-miR-6805-3p, hsa-miR-29b-3p, hsa-miR-3613-3p, hsa-miR-3916, hsa-miR-487a-3p, hsa-miR-203b-3p, hsa-miR-33a-3p, hsa-miR-7978, hsa-miR-212-5p, hsa-miR-4757-5p, hsa-miR-517-5p, hsa-miR-378a-5p, hsa-miR-6074, hsa-miR-520d-3p, hsa-miR-99b-3p, hsa-miR-6873-3p, hsa-miR-34b-5p, hsa-miR-202-3p, hsa-miR-513a-5p, hsa-miR-615-5p,
hsa-miR-1911-3p, hsa-miR-6738-5p, hsa-miR-552-3p, hsa-miR-6879-3p, hsa-miR-5582-3p, hsa-miR-4524b-5p, hsa-miR-450b-5p, hsa-miR-4755-3p, hsa-miR-592, hsa-miR-99a-5p, hsa-miR-302b-3p, hsa-miR-142-3p, hsa-let-7f-1-3p, hsa-miR-296-3p, hsa-miR-367-3p, hsa-miR-374a-5p, hsa-miR-26a-5p, hsa-miR-5572, hsa-miR-432-5p, hsa-miR-6808-5p, hsa-miR-744-5p, hsa-miR-7-5p, hsa-miR-3173-3p, hsa-miR-1-5p, hsa-miR-365a-3p,
hsa-miR-6794-3p, hsa-miR-5582-5p, hsa-let-7b-5p, hsa-miR-4539, hsa-miR-504-3p, hsa-miR-1277-5p, hsa-miR-4722-3p, hsa-miR-519b-5p, hsa-miR-5681a, hsa-miR-548aq-3p, hsa-miR-3124-3p, hsa-miR-6500-3p, hsa-miR-942-5p, hsa-miR-4643, hsa-miR-8060, hsa-miR-557, hsa-miR-34a-5p, hsa-miR-630, hsa-miR-30c-2-3p, hsa-miR-4511, hsa-miR-330-5p, hsa-miR-4295, hsa-miR-1200, hsa-miR-520a-5p, hsa-miR-519d-3p,
hsa-miR-20b-5p, hsa-miR-431-5p, hsa-miR-194-5p, hsa-miR-3180-5p, hsa-miR-21-5p, hsa-miR-518d-5p, hsa-miR-4504, hsa-miR-1908-5p, hsa-miR-5189-5p, hsa-miR-4655-5p, hsa-miR-4508, hsa-miR-4423-3p, hsa-miR-122b-3p, hsa-miR-4639-3p, hsa-miR-383-3p, hsa-miR-3148, hsa-miR-3177-5p, hsa-miR-4747-5p, hsa-miR-378b, hsa-miR-6133, hsa-miR-148a-5p, hsa-miR-215-5p, hsa-miR-5691, hsa-miR-2681-3p, hsa-miR-3658,
hsa-miR-498-5p, hsa-miR-6829-3p, hsa-miR-98-3p, hsa-miR-4430, hsa-miR-143-3p, hsa-miR-6791-3p, hsa-miR-548z, hsa-miR-7702, hsa-miR-137-3p, hsa-miR-769-5p, hsa-miR-616-5p, hsa-miR-935, hsa-miR-3191-5p, hsa-miR-128-3p, hsa-miR-26b-5p, hsa-miR-6857-3p, hsa-miR-5591-3p, hsa-miR-4723-5p, hsa-miR-150-5p, hsa-miR-5000-5p, hsa-miR-1247-3p, hsa-miR-3925-5p, hsa-miR-3194-3p, hsa-miR-4795-5p, hsa-miR-4458,
hsa-miR-544b, hsa-miR-5194, hsa-miR-660-3p, hsa-miR-520c-5p, hsa-miR-18a-3p, hsa-miR-125a-3p, hsa-miR-526a-5p, hsa-miR-132-3p, hsa-miR-181b-5p, hsa-miR-153-3p, hsa-miR-5692c, hsa-miR-221-3p, hsa-miR-652-3p, hsa-miR-22-3p, hsa-miR-5587-5p, hsa-miR-583, hsa-miR-7161-5p, hsa-miR-495-3p, hsa-miR-8052, hsa-miR-369-3p, hsa-miR-2861, hsa-miR-320b, hsa-miR-3672, hsa-miR-139-5p, hsa-miR-4803,
hsa-miR-466, hsa-miR-544a, hsa-miR-635, hsa-miR-449c-5p, hsa-miR-5586-3p, hsa-miR-501-5p, hsa-miR-19a-5p, hsa-miR-764, hsa-miR-877-3p, hsa-miR-196a-5p, hsa-miR-6781-5p, hsa-miR-424-5p, hsa-miR-6078, hsa-miR-6083, hsa-miR-6860, hsa-miR-19b-1-5p, hsa-miR-4665-5p, hsa-miR-5003-3p, hsa-miR-539-5p, hsa-miR-4439, hsa-miR-580-3p, hsa-miR-30a-5p, hsa-miR-4766-5p, hsa-miR-548j-3p, hsa-miR-4465,
hsa-miR-7161-3p, hsa-miR-1294, hsa-miR-525-5p, hsa-miR-30d-5p, hsa-miR-199a-5p, hsa-miR-5007-5p, hsa-miR-122-5p, hsa-miR-3126-5p, hsa-miR-507, hsa-miR-6787-3p, hsa-miR-3935, hsa-miR-4727-5p, hsa-miR-6855-3p, hsa-miR-6875-5p, hsa-miR-523-5p, hsa-miR-524-5p, hsa-miR-1253, hsa-miR-6762-3p, hsa-miR-6866-3p, hsa-miR-182-5p, hsa-miR-433-3p, hsa-miR-4757-3p, hsa-miR-8055, hsa-let-7b-3p, hsa-miR-6895-5p,
hsa-miR-4701-5p, hsa-miR-891a-3p, hsa-miR-199b-3p, hsa-miR-4294, hsa-miR-6852-5p, hsa-miR-8057, hsa-miR-5693, hsa-miR-4519, hsa-miR-382-3p, hsa-miR-4452, hsa-miR-141-3p, hsa-miR-548q, hsa-miR-3065-3p, hsa-miR-6727-3p, hsa-miR-30b-5p, hsa-miR-3666, hsa-miR-7853-5p, hsa-miR-324-5p, hsa-miR-4641, hsa-miR-6803-5p, hsa-miR-3175, hsa-miR-3927-3p, hsa-miR-6775-5p, hsa-miR-374b-5p, hsa-let-7a-3p,
hsa-miR-4433a-5p, hsa-miR-7855-5p, hsa-miR-370-3p, hsa-miR-3163, hsa-miR-1295b-5p, hsa-miR-367-5p, hsa-miR-129-5p, hsa-miR-422a, hsa-miR-222-3p, hsa-miR-6740-5p, hsa-miR-150-3p, hsa-miR-3928-3p, hsa-miR-29a-5p, hsa-miR-302c-3p, hsa-miR-7158-5p, hsa-miR-496, hsa-miR-4793-5p, hsa-miR-6745, hsa-miR-593-5p, hsa-miR-1255a, hsa-miR-6727-5p, hsa-miR-3617-5p, hsa-miR-6764-5p, hsa-miR-562, hsa-miR-548bb-3p,
hsa-miR-548x-5p, hsa-miR-6739-5p, hsa-miR-548f-5p, hsa-miR-6878-3p, hsa-miR-548t-5p, hsa-miR-92b-5p, hsa-miR-8084, hsa-miR-4524a-5p, hsa-miR-3616-5p, hsa-miR-96-3p, hsa-miR-3116, hsa-miR-542-3p, hsa-miR-3646, hsa-miR-378a-3p, hsa-miR-548aa, hsa-miR-25-3p, hsa-miR-429, hsa-miR-378d, hsa-miR-3606-3p, hsa-miR-2052, hsa-miR-518e-5p, hsa-miR-9-3p, hsa-miR-27b-3p, hsa-miR-93-5p, hsa-miR-6764-3p,
hsa-miR-548az-5p, hsa-miR-588, hsa-miR-558, hsa-miR-1245a, hsa-miR-301a-5p, hsa-miR-191-5p, hsa-miR-4749-5p, hsa-miR-3140-5p, hsa-miR-520c-3p, hsa-miR-6747-3p, hsa-miR-8087, hsa-miR-3187-5p, hsa-miR-4289, hsa-miR-186-5p, hsa-miR-1275, hsa-miR-665, hsa-miR-548d-3p, hsa-miR-518a-5p, hsa-miR-203a-3p, hsa-miR-21-3p, hsa-miR-6861-3p, hsa-miR-4632-3p, hsa-miR-548ah-5p, hsa-let-7a-2-3p, hsa-miR-520e-3p,
hsa-miR-548aj-3p, hsa-miR-654-3p, hsa-miR-9-5p, hsa-miR-5571-5p, hsa-miR-4733-3p, hsa-miR-520g-3p, hsa-miR-4525, hsa-miR-6783-3p, hsa-let-7e-5p, hsa-miR-4260, hsa-miR-5090, hsa-miR-4742-3p, hsa-miR-29a-3p, hsa-let-7c-5p, hsa-miR-4482-5p, hsa-miR-34c-3p, hsa-miR-3617-3p, hsa-miR-491-3p, hsa-miR-3660, hsa-miR-6864-3p, hsa-miR-5697, hsa-miR-188-5p, hsa-miR-377-3p, hsa-miR-1202, hsa-miR-183-5p,
hsa-miR-378c, hsa-miR-4456, hsa-miR-3941, hsa-miR-3123, hsa-miR-4317, hsa-miR-625-3p, hsa-miR-331-3p, hsa-miR-548ac, hsa-miR-125b-1-3p, hsa-miR-5692b, hsa-miR-511-3p, hsa-miR-143-5p, hsa-miR-612, hsa-miR-708-5p, hsa-miR-409-3p, hsa-miR-6503-3p, hsa-miR-133b, hsa-miR-4653-5p, hsa-miR-5010-5p, hsa-miR-372-5p, hsa-miR-7108-3p, hsa-miR-324-3p, hsa-miR-7158-3p, hsa-miR-223-5p, hsa-miR-675-3p,
hsa-miR-4777-3p, hsa-miR-452-5p, hsa-miR-891b, hsa-miR-338-3p, hsa-miR-572, hsa-miR-455-5p, hsa-miR-6501-5p, hsa-miR-145-5p, hsa-miR-3978, hsa-miR-8073, hsa-miR-32-3p, hsa-miR-3972, hsa-miR-4423-5p, hsa-miR-590-3p, hsa-miR-125a-5p, hsa-miR-6499-3p, hsa-miR-192-5p, hsa-miR-663a, hsa-miR-6768-3p, hsa-miR-4500, hsa-miR-326, hsa-miR-186-3p, hsa-miR-4279, hsa-miR-135b-5p, hsa-miR-4694-3p,
hsa-miR-138-5p, hsa-miR-548t-3p, hsa-miR-139-3p, hsa-miR-4635, hsa-miR-6790-3p, hsa-miR-940, hsa-miR-1304-3p, hsa-miR-3199, hsa-miR-4779, hsa-miR-6730-3p, hsa-miR-6715a-3p, hsa-miR-4513, hsa-miR-548u, hsa-miR-151b, hsa-miR-3664-5p, hsa-miR-133a-3p, hsa-miR-548aw, hsa-miR-5006-5p, hsa-miR-320a-3p, hsa-miR-4299, hsa-miR-152-3p, hsa-miR-519b-3p, hsa-miR-4422, hsa-miR-4689, hsa-miR-6763-3p,
hsa-miR-548aj-5p, hsa-miR-6859-5p, hsa-miR-5003-5p, hsa-miR-520a-3p, hsa-miR-106b-3p, hsa-miR-939-3p, hsa-miR-365b-3p, hsa-miR-6801-5p, hsa-miR-4428, hsa-miR-4753-5p, hsa-miR-107, hsa-miR-4710, hsa-miR-8071, hsa-miR-99b-5p, hsa-miR-6721-5p, hsa-miR-629-3p, hsa-miR-371a-5p, hsa-miR-7160-3p, hsa-miR-2276-3p, hsa-miR-6838-5p, hsa-miR-199a-3p, hsa-miR-489-3p, hsa-miR-541-5p, hsa-miR-1237-3p, hsa-miR-1910-3p,
hsa-miR-548at-5p, hsa-miR-519c-5p, hsa-miR-4521, hsa-miR-3125, hsa-miR-8485, hsa-miR-410-3p, hsa-miR-5580-3p, hsa-miR-7845-5p, hsa-miR-7110-3p, hsa-miR-8085, hsa-miR-2682-5p, hsa-miR-1281, hsa-miR-564, hsa-miR-4480, hsa-miR-3200-5p, hsa-miR-373-5p, hsa-miR-6511a-5p, hsa-miR-5197-3p, hsa-miR-378i, hsa-miR-193b-3p, hsa-miR-1914-3p, hsa-miR-23b-3p, hsa-miR-518f-5p, hsa-miR-378f, hsa-miR-499b-3p,
hsa-miR-15b-3p, hsa-miR-7109-5p, hsa-miR-199b-5p, hsa-miR-214-5p, hsa-miR-4676-3p, hsa-miR-545-3p, hsa-miR-760, hsa-miR-526b-5p, hsa-miR-4772-3p, hsa-miR-345-5p, hsa-miR-4517, hsa-miR-216b-3p, hsa-miR-193a-5p, hsa-miR-1207-3p, hsa-miR-3922-3p, hsa-miR-4726-3p, hsa-miR-1976, hsa-miR-27a-5p, hsa-miR-24-3p, hsa-miR-1343-3p, hsa-miR-329-3p, hsa-miR-6738-3p, hsa-miR-659-5p, hsa-miR-4501, hsa-miR-484,
hsa-miR-646, hsa-miR-1236-3p, hsa-miR-363-3p, hsa-miR-15a-5p, hsa-miR-3934-5p, hsa-miR-346, hsa-miR-365b-5p, hsa-miR-6751-5p, hsa-miR-6081, hsa-miR-548e-5p, hsa-miR-302a-5p, hsa-miR-455-3p, hsa-miR-3529-3p, hsa-miR-6817-5p, hsa-miR-6809-3p, hsa-miR-4454, hsa-miR-378h, hsa-miR-6884-3p, hsa-miR-548h-3p, hsa-miR-92a-3p, hsa-miR-30c-5p, hsa-miR-151a-3p, hsa-miR-302d-3p, hsa-miR-92b-3p, hsa-miR-6744-3p,
hsa-miR-4753-3p, hsa-miR-200b-3p, hsa-miR-4789-5p, hsa-miR-215-3p, hsa-miR-19b-3p, hsa-miR-7-1-3p, hsa-miR-6731-5p, hsa-miR-3662, hsa-miR-6077, hsa-miR-4448, hsa-miR-15b-5p, hsa-miR-6890-3p, hsa-miR-5196-5p, hsa-miR-486-5p, hsa-miR-661, hsa-miR-183-3p, hsa-miR-1250-3p, hsa-miR-4282, hsa-miR-3065-5p, hsa-miR-362-3p, hsa-miR-1-3p, hsa-miR-4670-3p, hsa-miR-33a-5p, hsa-miR-548as-3p, hsa-miR-409-5p,
hsa-miR-181d-5p, hsa-miR-6783-5p, hsa-miR-6813-3p, hsa-miR-129-1-3p, hsa-miR-425-5p, hsa-miR-3135b, hsa-miR-6719-3p, hsa-miR-4512, hsa-miR-5698, hsa-miR-149-3p, hsa-miR-6781-3p, hsa-let-7d-5p, hsa-miR-6516-5p, hsa-miR-224-5p, hsa-miR-1915-5p, hsa-miR-144-3p, hsa-miR-1267, hsa-miR-1913, hsa-miR-6862-3p, hsa-miR-6131, hsa-miR-924, hsa-let-7c-3p, hsa-miR-3652, hsa-miR-6820-3p, hsa-miR-509-3p,
hsa-miR-7157-5p, hsa-miR-6807-5p, hsa-miR-3913-3p, hsa-miR-4662a-5p, hsa-miR-518c-5p, hsa-miR-6817-3p, hsa-miR-6773-3p, hsa-miR-3133, hsa-miR-499a-3p, hsa-miR-218-1-3p, hsa-miR-10b-5p, hsa-miR-423-3p, hsa-miR-6770-5p, hsa-miR-663b, hsa-miR-373-3p, hsa-miR-744-3p, hsa-miR-4668-5p, hsa-miR-4526, hsa-miR-1271-5p, hsa-miR-6774-5p, hsa-miR-4307, hsa-miR-301b-3p, hsa-miR-195-5p, hsa-miR-148b-3p, hsa-miR-2467-3p

microRNA set: insulin receptor signaling pathway (GO:0008286)
